Organism: Schizosaccharomyces pombe
Source: Gene Ontology annotations
Aspect: biological process
Evidence codes: NAS non-traceable author statement

Genes annotated directly (2):
- dom34 (translation release factor eRF1 family protein): involved in, NAS PMID:20890290
- hbs1 (translation release factor complex GTPase subunit): involved in, NAS PMID:20890290

Complexes and other annotated entities (1):
- DOM34-HBS1 ribosome dissociation complex: involved in, NAS PMID:20890290

Further genes annotated to more specific terms (1):
- ppr4 (translation regulator Ppr4)

GO term: positive regulation of translational initiation
Any process that activates or increases the frequency, rate or extent of translational initiation.
Identifier: GO:0045948
Synonyms: up regulation of translational initiation; up-regulation of translational initiation; upregulation of translational initiation
Parent terms: is a regulation of translational initiation; is a positive regulation of translation
Regulates: positively regulates translational initiation
Child terms with annotated genes: positive regulation of mitochondrial translational initiation (1)
